Gene set: Human adenovirus 71 VI capsid protein (gene: L3)
Species: Homo sapiens
Database: Enrichr library Virus-Host PPI P-HIPSTer 2020
Set type: human proteins that interact, or are predicted to interact, with a virus or viral protein
Resource: http://phipster.org/

Genes (20):
STAT1, YWHAE, CTNNB1, HSPA8, HSPA4, BAG3, ATM, SRC, GRB2, YWHAG, VARS1, MDM2, APP, HSPA5, YWHAB, SFN, YWHAZ, YWHAQ, YWHAH, STAT3
